EGF-Ncore
Homo sapiens, Signalink, ConsensusPathDB

Genes (56):
AXIN1 MAPK8IP1 INPP5D PEA15 MDM2 TAB2 FYN WDR83 MAPK8IP2 DUSP2 LAMTOR3 PRKCA PRKACA CNKSR2 ELP1 TAB1 SHOC2 IRAK1 GSK3B STK11 PAK1IP1 SMAD6 DUSP4 CBL PEBP1
DUSP9 KSR2 SIRPA PTEN DUSP5 DUSP10 SH3RF1 DUSP6 FLNA MBIP LRIG1 ARRB1 KSR1 SPAG9 SMAD7 DUSP1 DUSP8 PTPN11 DUSP16 INPPL1 DAXX DUSP19 CNKSR1 GAB1 PPP2R2A
EIF4E SNX9 DUSP3 MAPK8IP3 DUSP22 MTSS1
